GO term: oocyte axis specification
Species: Drosophila melanogaster
Database: Gene Ontology annotations
Description: The establishment, maintenance and elaboration of an axis in the oocyte. An example of this is found in Drosophila melanogaster.
Identifier: GO:0007309
Parent terms: is a developmental process involved in reproduction; is a axis specification; part of oocyte construction
Child terms with annotated genes: oocyte dorsal/ventral axis specification (38); oocyte anterior/posterior axis specification (73); oocyte microtubule cytoskeleton polarization (19)
Aspect: biological process
Evidence codes: IMP mutant phenotype; TAS traceable author statement

Genes annotated directly (9):
- Rok (Rho kinase): involved in, IMP PMID:16887114
- spn-F (spn-F): involved in, IMP PMID:16540510
- lic (licorne): involved in, IMP PMID:10364162
- slmb (supernumerary limbs): involved in, IMP PMID:25053432
- Egfr (Epidermal growth factor receptor): involved in, IMP PMID:16908845
- Dg (Dystroglycan): involved in, IMP PMID:16908845
- BicD (Bicaudal D): involved in, TAS PMID:11784091
- Tbcb (Tubulin-binding cofactor B): involved in, IMP PMID:22855530
- Ras85D (Ras oncogene at 85D): involved in, IMP PMID:16908845

Further genes annotated to more specific terms (106):
- Chc (Clathrin heavy chain)
- sel (seele)
- Rab6 (Rab6)
- Vps36 (Vacuolar protein sorting 36)
- Grip75 (Grip75)
- exu (exuperantia)
- mago (mago nashi)
- cni (cornichon)
- SmD3 (Small ribonucleoprotein particle protein SmD3)
- csul (capsuleen)
- mon2 (monensin sensitivity 2)
- aub (aubergine)
- Pat1 (Protein interacting with APP tail-1)
- enc (encore)
- CG7483 (uncharacterized protein)
- Fmr1 (Fragile X messenger ribonucleoprotein 1)
- 14-3-3epsilon (14-3-3epsilon)
- Sry-delta (Serendipity delta)
- ea (easter)
- msps (mini spindles)
- par-1 (par-1)
- Tm1 (Tropomyosin 1)
- tsu (tsunagi)
- Moe (Moesin)
- gus (gustavus)
- Hsp83 (Heat shock protein 83)
- 14-3-3zeta (14-3-3zeta)
- heph (hephaestus)
- flw (flapwing)
- Rab11 (Rab11)
- loco (locomotion defects)
- nanos (nanos)
- scrib (scribble)
- cuff (cutoff)
- bru1 (bruno 1)
- mir-184 (mir-184 stem loop)
- l(2)gl (lethal (2) giant larvae)
- capu (cappuccino)
- chic (chickadee)
- wek (weckle)
- wbl (windbeutel)
- Elp6 (Elongator complex protein 6)
- qin (qin)
- cnc (cap-n-collar)
- sog (short gastrulation)
- btz (barentsz)
- egl (egalitarian)
- CkIIalpha (casein kinase IIalpha)
- CSN5 (COP9 signalosome subunit 5)
- IKKepsilon (I-kappaB kinase epsilon)
- Vps25 (Vacuolar protein sorting 25)
- CkIIbeta (Casein kinase II beta subunit)
- vas (vasa)
- bai (baiser)
- Syp (Syncrip)
- grk (gurken)
- DCP2 (Decapping protein 2)
- milt (milton)
- glo (glorund)
- asun (asunder)
- spn-E (spindle E)
- papi (papi)
- sqh (spaghetti squash)
- sll (slalom)
- tld (tolloid)
- dlg1 (discs large 1)
- Lis-1 (Lissencephaly-1)
- Rbsn-5 (Rabenosyn-5)
- spir (spire)
- swa (swallow)
- cic (capicua)
- baz (bazooka)
- Pka-C1 (Protein kinase, cAMP-dependent, catalytic subunit 1)
- Kots (Kotsubu)
- Hrb27C (Heterogeneous nuclear ribonucleoprotein at 27C)
- Dhc64C (Dynein heavy chain 64C)
- orb (oo18 RNA-binding protein)
- DCP1 (Decapping protein 1)
- osk (oskar)
- Ge-1 (Ge-1)
- sktl (skittles)
- lost (lost)
- aPKC (atypical protein kinase C)
- Pka-R1 (Protein kinase, cAMP-dependent, regulatory subunit type 1)
- gammaTub37C (gamma-Tubulin at 37C)
- fs(1)K10 (female sterile (1) K10)
- rump (rumpelstiltskin)
- capt (capulet)
- vls (valois)
- stau (staufen)
- smg (smaug)
- dpp (decapentaplegic)
- tej (tejas)
- sqd (squid)
- mael (maelstrom)
- lsn (larsen)
- Khc (Kinesin heavy chain)
- jvl (javelin-like)
- tud (tudor)
- spz (spatzle)
- Mer (Merlin)
- armi (armitage)
- psq (pipsqueak)
- krimp (krimper)
- Grip128 (Grip128)
- DCTN2-p50 (Dynactin 2, p50 subunit)
